Organism: Mus musculus
Source: MSigDB 2026.2.Mm, Mammalian Phenotype Ontology

Members (10):
Ap3b1 Atoh7 Cacnb3 Ephb1 Ephb2 Gap43 Mapk8ip3 Nmnat2 Pax2 Slc17a5

Gene list: MP_ABNORMAL_OPTIC_TRACT_MORPHOLOGY
any structural anomaly of the paired bands of optic nerve fibers running from the optic chiasma mostly to the lateral geniculate body, with a smaller number of fibers terminating in the superior colliculus and the pretectal region
Exact source: MP:0004267
